positive regulation of transforming growth factor beta1 production
Gallus gallus, Gene Ontology annotations

Any process that activates or increases the frequency, rate, or extent of production of transforming growth factor-beta1.

Identifier: GO:0032914
Synonyms: positive regulation of TGF-B1 production; positive regulation of TGFB1 production; up regulation of transforming growth factor-beta1 production; up-regulation of transforming growth factor-beta1 production; upregulation of transforming growth factor-beta1 production
Parent terms: is a regulation of transforming growth factor beta1 production; is a positive regulation of transforming growth factor beta production
Regulates: positively regulates transforming growth factor beta1 production
Aspect: biological process
Evidence codes: IEA electronic annotation

Genes annotated directly (1):
- ATP6AP2 (ATPase H+ transporting accessory protein 2): involved in, IEA
